Organism: Mus musculus
Source: miEAA, NPInter precursor

microRNAs (1):
mmu-mir-125b-1

microRNA set: NONMMUG001737
